Gene set: prelingual
Species: Homo sapiens
Database: Harmonizome dataset GeneRIF Biological Term Annotations
Set type: biological term
Association: gene-biological term associations from literature-supported statements describing functions of genes
Measurement: association by literature curation

Genes (8):
- CDH23 (cadherin related 23)
- CLDN14 (claudin 14)
- DFNA24 (deafness, autosomal dominant 24)
- GJB2 (gap junction protein beta 2)
- GJB6 (gap junction protein beta 6)
- NR4A2 (nuclear receptor subfamily 4 group A member 2)
- OTOF (otoferlin)
- TMIE (transmembrane inner ear)
